# regulation of meiotic nuclear division (GO:0040020)

Organism: Caenorhabditis elegans
Source: WormEnrichr library GO Biological Process GeneRIF Predicted zscore
Set type: genes predicted for the term from their co-expression with genes already linked to it

Genes (200):
tbcd-1, R04D3.3, klc-1, cey-3, mip-2, gon-14, mex-5, rga-3, ifet-1, oops-1, mrp-4, ima-1, wago-4, F52B5.2, cdc-25.1, C27C12.3, klp-19, F23D12.2, pole-1, cpb-3, F33E11.3, cbd-1, dna-2, F31F6.3, T22D1.5,
npp-10, hcp-1, gfat-2, K09E3.7, mut-7, athp-1, spd-2, T07C4.3, memi-2, cdt-2, R119.1, puf-3, zwl-1, parp-1, puf-11, rev-3, T05F1.2, puf-7, sun-1, sqv-5, wdr-5.3, icp-1, zif-1, har-2, pash-1,
C27D9.1, egg-6, cyp-31A2, hrde-1, C50E3.5, npp-14, rcor-1, nasp-2, D1044.6, zipt-7.1, trcs-2, rtel-1, glh-2, pold-1, isw-1, gon-4, ints-2, T24D1.2, C50B6.3, plk-3, uba-1, srgp-1, puf-6, crml-1, drp-1,
W05F2.6, ani-2, rnp-8, rskn-1, zyg-9, meg-4, sin-3, scc-1, ptr-2, H04D03.2, F56C9.6, F45F2.10, duo-1, spn-4, gln-5, rme-2, pgap-1, egg-1, K11H3.4, him-17, picc-1, duo-3, ect-2, deps-1, msh-6,
ari-1.4, cye-1, cey-2, T24D1.3, K12D12.5, elli-1, rmh-1, cgh-1, ubxn-6, T19B4.5, F31F6.2, usp28, glp-1, hop-1, daf-18, cyp-31A3, wee-1.3, mex-1, marc-3, nmy-2, wrn-1, samp-1, plk-1, ima-2, glh-3,
ztf-20, egg-2, F54E12.2, usip-1, clk-2, tim-1, npp-9, gla-3, kca-1, snpc-1.2, mex-6, dgtr-1, cdc-48.1, ced-3, F31F6.1, acs-13, gld-3, orc-1, C08F8.3, Y57A10A.31, sep-1, H31G24.3, gyg-2, meg-2, ufd-3,
F26G1.1, nefr-1, egg-3, him-1, F25G6.9, tbc-2, such-1, mip-1, nos-1, R06C7.2, msh-2, oma-2, abi-1, puf-8, W06B4.1, ntl-2.2, czw-1, mre-11, nemp-1, wago-1, gldi-5, chs-1, C49F5.6, puf-5, lex-1,
meg-1, lotr-1, pup-2, hira-1, snpc-4, C50F2.2, cpg-1, xpf-1, Y43E12A.3, mcm-2, memi-1, R07B7.2, zim-3, hpo-40, hsr-9, rad-54.L, sumv-1, W03C9.2, smc-6, xnd-1, ZK973.1, F46B6.5, aka-1, syp-5, memi-3
